# Abnormal subthalamic nucleus morphology

Organism: Homo sapiens
Source: Human Phenotype Ontology gene annotations

Any structural anomaly of the subthalamic nucleus, a small lens-shaped structure located within the diencephalon near the junction with the midbrain. The subthalamic nucleus composes the majority of the subthalamus along with the subthalamic fasciculus, ansa lenticularis, and several other smaller structures.

Genes with this phenotype in their diseases (1):
- FASTKD5 (FASTK mitochondrial RNA regulator 5): (OMIM:621431, 1/1)

Identifier: HP:0025737
Parent terms: is a Abnormal diencephalon morphology
